Organism: Homo sapiens
Source: Probes & Drugs

Targets (9):
- AGTR1 (angiotensin II receptor type 1): biochemical pActivity 5.66
- AMPC: biochemical pActivity 4.45
- FFP: biochemical pActivity 4.65
- KMT2A (lysine methyltransferase 2A): biochemical pActivity 4.9
- MEN1 (menin 1): biochemical pActivity 4.9
- PAX8 (paired box 8): cellular pActivity 5.27
- PKM (pyruvate kinase M1/2): biochemical pActivity 4.95
- RORC (RAR related orphan receptor C): biochemical pActivity 5.35
- TGR: biochemical pActivity 6.45

Compound: PD230792
